Organism: Drosophila melanogaster
Source: FlyBase phenotype annotations (phenotypic class, or the anatomical structure affected)

Genes whose perturbation gives this phenotype (1):
- trol (terribly reduced optic lobes): trol<JO271.49> (larval stage) PMID:36343860

Further genes annotated to more specific terms (68):
eIF4A, CycA, cype, yrt, tld, Frl, Smurf, Elp6, sax, capu, Rab11, mys, l(2)gl, shu, shg, form3, srp, tup, Egfr, hop, otu, cact, FER, Stat92E, toc,
jub, crb, jar, qui, Su(dpp)YE31, scb, pnr, srw, hh, sdt, Sac1, Abl, dsh, cbt, Su(dpp)YE10, dpp, ush, N, stmA, l(3)rQ303, DAAM, sog, baz, ps, Su(dpp)YE2,
EcR, tsg, LanA, Su(dpp)YE5, Med, nej, hep, scw, qua, Pxt, tkv, bowl, fng, gd, alpha-Cat, peb, Cortactin, dia

Phenotype: squamous epithelium
A type of epithelium that is made up of flattened cells which are arranged with their long axes in the plane of the epithelium.
Identifier: FBbt:00007028
Parent terms: is a epithelium
Child terms with annotated genes: amnioserosa (51); peripodial epithelium (5); nurse cell associated follicular epithelium (14)
